Organism: Homo sapiens
Source: Rat Genome Database Pathway Ontology annotations
Evidence codes: TAS traceable author statement

Genes annotated directly (14):
- CYP11A1 (cytochrome P450 family 11 subfamily A member 1): TAS PMID:18821018
- CYP17A1 (cytochrome P450 family 17 subfamily A member 1): TAS PMID:18821018
- FDX1 (ferredoxin 1): TAS PMID:18821018
- FDXR (ferredoxin reductase): TAS PMID:18821018
- HSD17B2 (hydroxysteroid 17-beta dehydrogenase 2): TAS PMID:15583024
- HSD17B3 (hydroxysteroid 17-beta dehydrogenase 3): TAS PMID:18821018
- HSD3B1 (hydroxy-delta-5-steroid dehydrogenase, 3 beta- and steroid delta-isomerase 1): TAS PMID:15583024
- HSD3B2 (hydroxy-delta-5-steroid dehydrogenase, 3 beta- and steroid delta-isomerase 2): TAS PMID:15583024; TAS PMID:18821018
- POR (cytochrome p450 oxidoreductase): TAS PMID:18821018
- SRD5A1 (steroid 5 alpha-reductase 1): TAS PMID:18821018
- SRD5A2 (steroid 5 alpha-reductase 2): TAS PMID:18821018
- STAR (steroidogenic acute regulatory protein): TAS PMID:18821018
- STS (steroid sulfatase): TAS PMID:21693170
- SULT2A1 (sulfotransferase family 2A member 1): TAS PMID:18821018

Pathway: testosterone biosynthetic pathway
Those metabolic reactions involved in the synthesis of testosterone, a C19-steroid hormone secreted primarily in the testes and ovaries and to a lesser extend by the adrenal glands.
Identifier: PW:0000778
Parent terms: is a C19-steroid hormone biosynthetic pathway
